Organism: Homo sapiens
Source: Rat Genome Database disease ontology annotations
Evidence codes: IAGP association of genotype and phenotype

Genes annotated directly (1):
- RANBP2 (RAN binding protein 2): IAGP from ClinVar; IAGP from ClinVar PMID:19118815; IAGP from ClinVar PMID:25741868; 1 more | susceptibility, IAGP from OMIM; IAGP PMID:19118815

Disease: ENCEPHALOPATHY, ACUTE, INFECTION-INDUCED, 3
Identifier: DOID:9003471
Synonyms: ANE; FAMILIAL ACUTE NECROTIZING ENCEPHALOPATHY; IIAE3
Parent terms: is a brain disease
